Set: Fascioliasis
Species: Homo sapiens
Database: Enrichr library Jensen DISEASES
Set type: genes associated with a disease
Resource: http://diseases.jensenlab.org/

Genes (18):
CTSF SNAI1 CD40LG PGM2 CTSV TRPM2 GOT2 SULT1C2 SRCIN1 MT-CO1 UGT2B11 EPGN CTSL DMWD MT-ND1 CYB5A ME3 TXNRD3
